GO term: ribonucleoside-diphosphate reductase complex
Species: Xenopus laevis
Database: Gene Ontology annotations
Description: An enzyme complex composed of 2-4 or more subunits, which usually contains nonheme iron and requires ATP for catalysis. Catalyzes the formation of 2'-deoxyribonucleoside diphosphate from ribonucleoside diphosphate, using either thioredoxin disulfide or glutaredoxin disulfide as an acceptor.
Identifier: GO:0005971
Synonyms: ribonucleotide reductase complex; RNR complex
Parent terms: is a oxidoreductase complex; part of cytosol
Aspect: cellular component
Evidence codes: IEA electronic annotation

Genes annotated directly (1):
- rrm1.L (ribonucleotide reductase M1 L homeolog): part of, IEA
